Relations of Homo sapiens AGTR1 in curated interaction databases, through Pathway Commons

AGTR1 interacts with ABI3 (IntAct/BioGRID) [PMID 28298427]; ACE2 (BioGRID) [PMID 36564389]; ADD3 (IntAct/BioGRID) [PMID 28298427]; AGT (HPRD) [PMID 15930094]; AGTRAP (BioGRID/HPRD) [PMID 11733189]; ALG10 (BioGRID) [PMID 26186194]; AP2M1 (IntAct/BioGRID) [PMID 28298427]; APLNR (IntAct) [PMID 21412239, 22935142]; ARFGAP1 (IntAct/BioGRID) [PMID 28298427]; ARHGDIG (IntAct/BioGRID) [PMID 28298427]; ARRB1 (IntAct/BioGRID/HPRD) [PMID 11579203, 15611106, 17498700]; ARRB2 (IntAct/BioGRID/HPRD) [PMID 11226259, 11279203, 12473660, 15611106, 28298427]; ATP12A (IntAct/BioGRID) [PMID 26186194, 28514442, 33961781]; ATP13A1 (IntAct/BioGRID) [PMID 28298427]; ATP1B1 (IntAct/BioGRID) [PMID 28298427]; ATP2B3 (IntAct/BioGRID) [PMID 26186194, 28514442, 33961781]; ATP2B4 (IntAct/BioGRID) [PMID 26186194, 28514442, 33961781]; AVPR2 (HPRD) [PMID 12473660]; BAALC (IntAct/BioGRID) [PMID 28298427]; BASP1 (IntAct/BioGRID) [PMID 28298427]; BDKRB2 (IntAct/BioGRID/HPRD) [PMID 10993080, 28298427]; BNIP3 (IntAct/BioGRID) [PMID 28298427]; BRD8 (IntAct/BioGRID) [PMID 28298427]; CAV1 (IntAct/BioGRID) [PMID 26186194, 28514442, 33961781]; CBR1 (IntAct/BioGRID) [PMID 28298427].
AGTR1 interacts with CCDC25 (IntAct/BioGRID) [PMID 28298427]; CD37 (IntAct/BioGRID) [PMID 28298427]; CERS6 (IntAct/BioGRID) [PMID 28298427]; CLCC1 (BioGRID) [PMID 26186194]; CUEDC2 (IntAct/BioGRID) [PMID 28298427]; DBNDD2 (IntAct/BioGRID) [PMID 28298427]; DCX (IntAct/BioGRID) [PMID 28514442, 33961781]; DNAJC14 (HPRD) [PMID 12446598]; DNAJC8 (IntAct/BioGRID) [PMID 28298427]; DPP9 (IntAct) [PMID 32814053]; EGFR (HPRD) [PMID 12522132]; FAM13B (IntAct/BioGRID) [PMID 28298427]; FBXW11 (IntAct/BioGRID) [PMID 28298427]; FIRRM (BioGRID) [PMID 26186194]; FNBP1 (IntAct/BioGRID) [PMID 28298427]; GHITM (IntAct/BioGRID) [PMID 28298427]; GNA12 (IntAct/BioGRID) [PMID 28298427]; GNAQ (IntAct) [PMID 17498700]; GOT1 (IntAct/BioGRID) [PMID 28298427]; GPAA1 (IntAct/BioGRID) [PMID 28298427]; GPRASP1 (HPRD) [PMID 15452121]; GRK2 (BioGRID/HPRD) [PMID 8662816, 9211925]; GRK3 (HPRD) [PMID 8662816]; GRK5 (BioGRID/HPRD) [PMID 8662816, 9211925]; HDGFL2 (IntAct/BioGRID) [PMID 28298427].
AGTR1 interacts with HHATL (IntAct/BioGRID) [PMID 28298427]; HRAS (HPRD) [PMID 8753867]; HTR2B (BioGRID) [PMID 19023134]; JAK1 (IntAct/BioGRID) [PMID 28298427]; JAK2 (BioGRID/HPRD) [PMID 7746328, 11152457]; JKAMP (IntAct/BioGRID) [PMID 28298427]; KIAA0930 (IntAct/BioGRID) [PMID 28298427]; LCNL1 (IntAct/BioGRID) [PMID 28298427]; LLGL1 (IntAct/BioGRID) [PMID 28298427]; LZTS1 (IntAct/BioGRID) [PMID 28298427]; MAGEB6 (IntAct) [PMID 32814053]; MAP2K1 (HPRD) [PMID 11226259]; MAPK1 (BioGRID/HPRD) [PMID 11226259, 12473660]; MAPK3 (HPRD) [PMID 12473660]; NACAD (IntAct/BioGRID) [PMID 28298427]; NDRG2 (IntAct/BioGRID) [PMID 28298427]; NOS3 (HPRD) [PMID 10510297]; NPTN (IntAct/BioGRID) [PMID 28298427]; NUP88 (IntAct/BioGRID) [PMID 28298427]; OAZ1 (IntAct/BioGRID) [PMID 28298427]; ONECUT1 (BIND) [PMID 14988562]; PCMT1 (IntAct/BioGRID) [PMID 28298427]; PDE6H (IntAct/BioGRID) [PMID 25416956]; PIGU (BioGRID) [PMID 26186194]; PLCG1 (IntAct/HPRD) [PMID 9516477].
AGTR1 interacts with PLCH2 (IntAct/BioGRID) [PMID 28298427]; PNMA1 (IntAct/BioGRID) [PMID 28298427]; PPP1R3F (IntAct/BioGRID) [PMID 28298427]; PSMD10 (IntAct/BioGRID) [PMID 28298427]; PTGFR (BioGRID) [PMID 25512374]; PTGS2 (BioGRID) [PMID 25231994]; RAB11A (BioGRID) [PMID 20943774]; RAB4A (BioGRID) [PMID 20943774]; RAB5A (BioGRID/HPRD) [PMID 11682489, 20943774]; RAB7A (BioGRID) [PMID 20943774]; RACK1 (BioGRID) [PMID 18088317]; RAF1 (BioGRID/HPRD) [PMID 8753867, 11226259]; RBSN (IntAct/BioGRID) [PMID 28298427]; RTN3 (IntAct/BioGRID) [PMID 28298427]; SAE1 (IntAct/BioGRID) [PMID 28298427]; SCG5 (IntAct/BioGRID) [PMID 28298427]; SELENOF (IntAct/BioGRID) [PMID 28298427]; SERINC3 (IntAct/BioGRID) [PMID 28298427]; SETD7 (BioGRID) [PMID 26186194]; SLC16A1 (IntAct/BioGRID) [PMID 28298427]; SLC19A2 (IntAct/BioGRID) [PMID 26186194, 28514442, 33961781]; SLC6A8 (IntAct/BioGRID) [PMID 26186194, 28514442, 33961781]; SPG21 (IntAct/BioGRID) [PMID 28298427]; THOC7 (BioGRID) [PMID 26186194]; THOP1 (HPRD) [PMID 15376229].
AGTR1 interacts with TMEM11 (IntAct/BioGRID) [PMID 26186194, 28514442]; TMEM161A (IntAct/BioGRID) [PMID 28298427]; TMEM80 (IntAct/BioGRID) [PMID 28298427]; TSPAN15 (IntAct/BioGRID) [PMID 26186194, 28514442]; UBR4 (IntAct/BioGRID) [PMID 28298427]; UGT8 (IntAct/BioGRID) [PMID 28298427]; VAC14 (IntAct/BioGRID) [PMID 28298427]; VDAC2 (IntAct) [PMID 32814053]; VKORC1L1 (BioGRID) [PMID 26186194]; YWHAQ (IntAct/BioGRID) [PMID 28298427].